Organism: Rattus norvegicus
Source: Alliance of Genome Resources disease annotations
Evidence codes: IEA electronic annotation

Associated genes (1):
- Cog3 (component of oligomeric golgi complex 3): implicated via orthology, IEA based on COG3 (Hsa)

Disease: congenital disorder of glycosylation type IIbb
A congenital disorder of glycosylation type II that is characterized by global developmental delay, severely impaired intellectual development, microcephaly, epilepsy, facial dysmorphism, and variable neurologic findings and that has material basis in homozygous mutation in the COG3 gene on chromosome 13q14.
Identifier: DOID:0051047
Synonyms: CDG2BB; CDG IIbb; CDGIIBB
Parent terms: is a congenital disorder of glycosylation type II; is a autosomal recessive disease
